GO term: positive regulation of smooth muscle cell migration
Species: Mus musculus
Database: Gene Ontology annotations
Description: Any process that activates, maintains or increases the frequency, rate or extent of smooth muscle cell migration.
Identifier: GO:0014911
Parent terms: is a regulation of smooth muscle cell migration; is a positive regulation of cell migration
Regulates: positively regulates smooth muscle cell migration
Child terms with annotated genes: positive regulation of smooth muscle cell chemotaxis (5); positive regulation of vascular associated smooth muscle cell migration (29)
Aspect: biological process
Evidence codes: IBA biological aspect of ancestor; IDA direct assay; IEA electronic annotation; IGI genetic interaction; IMP mutant phenotype; ISO sequence orthology; ISS sequence or structural similarity; TAS traceable author statement

Genes annotated directly (11):
- S100a11 (S100 calcium binding protein A11): involved in, IEA; ISO
- Igf1 (insulin-like growth factor 1): involved in, IEA; ISO
- Bcl2 (B cell leukemia/lymphoma 2): acts upstream of or within, IMP (positively regulates smooth muscle cell migration) PMID:17382917
- Pdgfrb (platelet derived growth factor receptor, beta polypeptide): involved in, IMP PMID:10375497; IGI with Lrp1 PMID:19742316; IBA; IEA; 1 more
- Ccl5 (C-C motif chemokine ligand 5): involved in, ISS; IEA; ISO
- Tmsb4x (thymosin, beta 4, X chromosome): involved in, TAS PMID:20299672
- Vtn (vitronectin): involved in, IEA; ISO
- Pdgfb (platelet derived growth factor subunit B): involved in, IMP PMID:10375497; ISO; IEA
- Tlr4 (toll-like receptor 4): acts upstream of or within, IMP (occurs in vascular associated smooth muscle cell; occurs in thoracic aorta; part of cellular response to lipopolysaccharide; part of inflammatory response) PMID:21880694; IMP (occurs in thoracic aorta; occurs in vascular associated smooth muscle cell; part of cellular response to platelet-derived growth factor stimulus) PMID:21880694; IMP (part of wound healing; occurs in carotid artery segment) PMID:21880694
- Ccn4 (cellular communication network factor 4): involved in, ISS; ISO
- Sema6d (sema domain, transmembrane domain (TM), and cytoplasmic domain, (semaphorin) 6D): acts upstream of or within, IDA PMID:14977921

Genes annotated directly: involved in, ISO (25):
- Ager (advanced glycosylation end product-specific receptor)
- Arpc2 (actin related protein 2/3 complex, subunit 2)
- Camk2d (calcium/calmodulin-dependent protein kinase II, delta)
- Cyp1b1 (cytochrome P450, family 1, subfamily b, polypeptide 1)
- Egr1 (early growth response 1)
- F3 (coagulation factor III, tissue factor)
- Fga (fibrinogen alpha chain)
- Hdac4 (histone deacetylase 4)
- Il18 (interleukin 18)
- Il6st (interleukin 6 signal transducer)
- Myc (Myc proto-oncogene, bHLH transcription factor)
- Nox4 (NADPH oxidase 4)
- P2ry2 (purinergic receptor P2Y, G-protein coupled 2)
- P2ry6 (pyrimidinergic receptor P2Y, G-protein coupled, 6)
- Pde4d (phosphodiesterase 4D, cAMP specific)
- Pgr (progesterone receptor)
- Plau (plasminogen activator, urokinase)
- Ptger4 (prostaglandin E receptor 4 (subtype EP4))
- Ptk2 (PTK2 protein tyrosine kinase 2)
- Rapgef3 (Rap guanine nucleotide exchange factor (GEF) 3)
- Rapgef4 (Rap guanine nucleotide exchange factor (GEF) 4)
- Retn (resistin)
- Rps6kb1 (ribosomal protein S6 kinase B1)
- Src (src proto-oncogene, non-receptor tyrosine kinase)
- Stat5b (signal transducer and activator of transcription 5B)

Genes annotated directly: involved in, ISO; IEA (6):
Crk, Foxo4, Has2, Itga2, Itgb3, Postn

Further genes annotated to more specific terms (31):
Adamts1, Agt, Aif1, Atp7a, Ddr2, Dock4, Dock5, Dock7, Fat1, Fgf9, Igfbp5, Iqgap1, Kcnn4, Lpar1, Lrp1, Map3k7, Mdk, Mdm2, Myo5a, Myocd, Nox1, Nr4a3, Nrp1, Pak1, Pcsk5,
Pdgfd, Smo, Ssh1, Tert, Tlr2, Xbp1
